microRNA set: sodium:phosphate symporter activity (GO:0005436)
Species: Rattus norvegicus
Database: miEAA, GO Annotations indirect mature

microRNAs (2):
- rno-miR-7a-5p
- rno-miR-327
